Endometrial Neoplasms
Homo sapiens, Harmonizome dataset GAD Gene-Disease Associations

Association: gene-disease associations curated from genetic association studies
Measurement: genetic association by data aggregation from genome-wide association and other genetic association studies

Genes (58):
BRCA2, SULT1A1, MSH2, CCL2, SRD5A2, TLR9, LTA, COMT, UGT1A1, STAR, TLR4, IGFBP1, KRAS, IGF1, EGFR, GSTT1, CYP1A2, MDM2, GSTM1, AKT1, NOD1, TP53, TERF2, TERF1, NME1,
CYP1A1, IGFBP3, CYP1B1, BRCA1, HNF1B, HSD17B1, GSTP1, ESR1, SHBG, MLH1, CYP19A1, POT1, TYMS, IGF2, PIK3CA, IRS2, SULT1E1, CYP17A1, TNKS2, ESR2, CYP11A1, PIK3C2A, MTHFR, AR, ENOSF1,
ERBB2, MSH6, TERT, PTEN, PGR, TLR2, NCOA3, NOD2
